Transcription factor: SAP30 (Sin3A associated protein 30) (part 2 of 4)
Species: Homo sapiens
Database: TFLink, small- and large-scale evidence

Targets, continued:
EEFSEC, EEIG1, EFCAB10, EFCAB11, EFCAB12, EFCAB14, EFCAB3, EFCAB5, EFCAB6, EFCAB7, EFCC1, EFEMP1, EFEMP2, EFHB, EFHC1, EFHD1, EFHD2, EFL1, EFNA1, EFNA3, EFNA4, EFNA5, EFNB2, EFNB3, EFR3A,
EFR3B, EFS, EFTUD2, EGF, EGFL7, EGFLAM, EGLN1, EGLN2, EGLN3, EGR1, EGR2, EGR3, EHBP1, EHBP1L1, EHD1, EHD2, EHD4, EHHADH, EHMT1, EHMT2, EI24, EID2, EID2B, EIF1, EIF1AD,
EIF1AY, EIF1B, EIF2A, EIF2AK1, EIF2AK2, EIF2AK3, EIF2AK4, EIF2B1, EIF2B2, EIF2B3, EIF2B4, EIF2B5, EIF2D, EIF2S1, EIF2S2, EIF2S3, EIF3A, EIF3B, EIF3D, EIF3E, EIF3F, EIF3G, EIF3H, EIF3I, EIF3J,
EIF3K, EIF3M, EIF4A1, EIF4A2, EIF4A3, EIF4B, EIF4E, EIF4E1B, EIF4E2, EIF4E3, EIF4EBP1, EIF4EBP2, EIF4EBP3, EIF4ENIF1, EIF4G1, EIF4G2, EIF4G3, EIF4H, EIF5, EIF5A, EIF5B, EIF6, EIPR1, ELAC2, ELAPOR1,
ELAPOR2, ELAVL1, ELAVL2, ELAVL3, ELF1, ELF2, ELF3, ELFN2, ELK1, ELK3, ELK4, ELL, ELL2, ELL3, ELMO1, ELMO2, ELMO3, ELMOD1, ELMOD2, ELMOD3, ELOA, ELOB, ELOC, ELOF1, ELOVL1,
ELOVL3, ELOVL4, ELOVL6, ELOVL7, ELP1, ELP2, ELP3, ELP4, ELP5, ELP6, EMB, EMC1, EMC10, EMC2, EMC3, EMC4, EMC6, EMC7, EMC8, EMC9, EMD, EME1, EME2, EMG1, EMID1,
EMILIN2, EML2, EML3, EML6, EMP3, EMSY, EMX1, EMX2, EN1, ENAH, ENC1, ENDOG, ENDOV, ENGASE, ENKD1, ENKUR, ENO1, ENO2, ENO3, ENO4, ENOPH1, ENOSF1, ENOX2, ENPP2, ENPP3,
ENPP4, ENSA, ENTPD3, ENTPD5, ENTPD7, ENTPD8, ENTR1, ENTREP1, ENTREP2, ENTREP3, ENY2, EOGT, EOLA1, EOLA2, EOMES, EP300, EP400, EP400P1, EPAS1, EPB41, EPB41L1, EPB41L2, EPB41L3, EPB41L4A, EPB41L4B,
EPB41L5, EPB42, EPC1, EPC2, EPCAM, EPDR1, EPG5, EPHA1, EPHA10, EPHA2, EPHA3, EPHA4, EPHA5, EPHA6, EPHA7, EPHB1, EPHB4, EPHB6, EPHX1, EPHX2, EPM2A, EPM2AIP1, EPN1, EPN3, EPOR,
EPPK1, EPS15L1, EPS8, EPS8L1, EPS8L2, EPSTI1, ERAL1, ERAP1, ERBB2, ERBB3, ERBB4, ERBIN, ERC1, ERC2, ERCC1, ERCC2, ERCC3, ERCC4, ERCC5, ERCC6, ERCC6L, ERCC6L2, ERCC8, EREG, ERF,
ERFE, ERG28, ERGIC1, ERGIC2, ERGIC3, ERH, ERI1, ERI2, ERI3, ERICH1, ERICH2, ERICH6B, ERLEC1, ERLIN1, ERLIN2, ERMAP, ERMARD, ERMN, ERN1, ERN2, ERO1B, ERP29, ERP44, ERV3-1, ERVFRD-1,
ERVK3-1, ESAM, ESCO1, ESCO2, ESF1, ESPL1, ESPN, ESR1, ESR2, ESRP1, ESRP2, ESRRA, ESRRB, ESRRG, ESS2, ESYT1, ESYT2, ETF1, ETFB, ETFBKMT, ETFDH, ETFRF1, ETHE1, ETS1, ETS2,
ETV1, ETV3, ETV4, ETV5, EVA1B, EVC, EVC2, EVI5, EVI5L, EVL, EWSR1, EXD1, EXD2, EXD3, EXO1, EXO5, EXOC1L, EXOC2, EXOC3, EXOC3L1, EXOC3L4, EXOC4, EXOC5, EXOC6B, EXOC8,
EXOG, EXOSC1, EXOSC10, EXOSC2, EXOSC3, EXOSC4, EXOSC5, EXOSC6, EXOSC7, EXOSC8, EXOSC9, EXPH5, EXT1, EXT2, EXTL2, EXTL3, EYA1, EYA2, EYA3, EYA4, EZH2, EZR, F12, F13A1, F2RL1,
F3, F5, F7, F8, FAAH, FAAP100, FAAP20, FAAP24, FABP3, FABP5, FABP6, FADS1, FADS2, FADS3, FADS6, FAF1, FAF2, FAH, FAHD1, FAHD2A, FAIM, FAM110A, FAM110C, FAM110D, FAM111A,
FAM111B, FAM114A1, FAM114A2, FAM117A, FAM117B, FAM120A, FAM120A2P, FAM120AOS, FAM120B, FAM120C, FAM124A, FAM124B, FAM131A, FAM131B, FAM131C, FAM133A, FAM133B, FAM135A, FAM13A, FAM13B, FAM13C, FAM149A, FAM149B1, FAM151B, FAM156A,
FAM161A, FAM161B, FAM162A, FAM167A, FAM168A, FAM168B, FAM169A, FAM171A2, FAM174A, FAM174B, FAM174C, FAM177A1, FAM181B, FAM184A, FAM185A, FAM187A, FAM193A, FAM193B, FAM199X, FAM204A, FAM20A, FAM20B, FAM20C, FAM216A, FAM217B,
FAM219A, FAM219B, FAM220A, FAM221B, FAM222A, FAM222B, FAM227A, FAM227B, FAM228B, FAM229A, FAM229B, FAM234A, FAM237A, FAM24B, FAM32A, FAM3A, FAM3C, FAM47E, FAM50A, FAM50B, FAM53B, FAM53C, FAM76A, FAM76B, FAM78A,
FAM78B, FAM81A, FAM81B, FAM86C1P, FAM89A, FAM89B, FAM8A1, FAM90A1, FAM91A1, FAN1, FANCA, FANCB, FANCC, FANCD2, FANCD2OS, FANCE, FANCG, FANCI, FANCL, FANCM, FANK1, FAR1, FARP1, FARP2, FARS2,
FARSB, FAS, FASN, FASTK, FASTKD1, FASTKD2, FASTKD3, FASTKD4, FASTKD5, FAT1, FAT4, FAU, FAXC, FAXDC2, FBF1, FBH1, FBL, FBLIM1, FBLL1, FBLN7, FBN1, FBN2, FBN3, FBP1, FBRS,
FBRSL1, FBXL12, FBXL13, FBXL14, FBXL15, FBXL16, FBXL17, FBXL18, FBXL19, FBXL20, FBXL3, FBXL4, FBXL5, FBXL6, FBXL7, FBXL8, FBXL9P, FBXO11, FBXO15, FBXO16, FBXO17, FBXO2, FBXO21, FBXO22, FBXO24,
FBXO25, FBXO27, FBXO28, FBXO3, FBXO30, FBXO31, FBXO32, FBXO33, FBXO34, FBXO36, FBXO38, FBXO4, FBXO41, FBXO42, FBXO44, FBXO45, FBXO46, FBXO48, FBXO5, FBXO6, FBXO7, FBXO8, FBXO9, FBXW11, FBXW2,
FBXW7, FBXW8, FBXW9, FCER1A, FCF1, FCGR2A, FCGRT, FCHO1, FCHO2, FCHSD1, FCHSD2, FCMR, FCRL5, FCSK, FDFT1, FDPS, FDX1, FDX2, FDXACB1, FDXR, FECH, FEM1A, FEM1B, FEM1C, FEN1,
FER, FER1L5, FERD3L, FERMT2, FERMT3, FERRY3, FEV, FEZ1, FEZ2, FEZF1, FFAR3, FGD1, FGD4, FGD6, FGF10, FGF11, FGF12, FGF13, FGF14, FGF18, FGF20, FGF22, FGF5, FGF9, FGFBP2,
FGFR1, FGFR1OP2, FGFR2, FGFR3, FGFR4, FGFRL1, FH, FHAD1, FHDC1, FHIP1A, FHIP1B, FHIP2B, FHIT, FHL2, FHL3, FHOD1, FIBCD1, FIBP, FICD, FIG4, FIGN, FILIP1, FILIP1L, FIP1L1, FIRRM,
FIS1, FIZ1, FJX1, FKBP10, FKBP14, FKBP15, FKBP1A, FKBP2, FKBP3, FKBP4, FKBP5, FKBP7, FKBP8, FKBP9, FKBPL, FKRP, FKTN, FLAD1, FLCN, FLI1, FLII, FLNA, FLOT1, FLRT2, FLT1,
FLT3LG, FLT4, FLVCR1, FLVCR2, FLYWCH1, FLYWCH2, FMC1, FMN1, FMNL1, FMO1, FMO4, FMO5, FN1, FN3K, FN3KRP, FNBP1, FNBP1L, FNBP4, FNDC1, FNDC10, FNDC11, FNDC3A, FNDC3B, FNDC4, FNDC8,
FNIP1, FNIP2, FNTA, FNTB, FOS, FOSB, FOSL1, FOSL2, FOXA3, FOXB1, FOXB2, FOXC1, FOXD1, FOXD3, FOXH1, FOXI2, FOXI3, FOXJ1, FOXJ2, FOXJ3, FOXK1, FOXK2, FOXL1, FOXL2, FOXL2NB,
FOXM1, FOXN2, FOXN4, FOXO1, FOXO3, FOXO4, FOXO6, FOXP1, FOXP2, FOXP4, FOXQ1, FOXRED1, FOXRED2, FPGS, FPGT, FPR2, FRA10AC1, FRAS1, FRAT1, FRAT2, FREM2, FREM3, FRG1, FRMD1, FRMD3,
FRMD4A, FRMD5, FRMD6, FRMD8, FRMPD2, FRRS1, FRS2, FRS3, FSAF1, FSCN1, FSD1, FSD1L, FSIP1, FST, FSTL1, FSTL3, FSTL5, FTCD, FTH1, FTL, FTO, FTSJ1, FTSJ3, FUBP1, FUBP3,
FUCA1, FUCA2, FUOM, FURIN, FUS, FUT2, FUT3, FUT4, FUT8, FUT9, FUZ, FXN, FXYD2, FXYD4, FXYD5, FXYD6, FXYD7, FYB1, FYN, FYRD1, FYTTD1, FZD1, FZD2, FZD3, FZD4,
FZD5, FZD7, FZD8, FZD9, FZR1, G0S2, G2E3, G3BP1, G3BP2, G6PC2, G6PC3, G6PD, GAA, GAB1, GAB2, GABARAP, GABARAPL1, GABARAPL2, GABBR1, GABBR2, GABPA, GABPB1, GABPB2, GABRA1, GABRA2,
GABRA3, GABRA4, GABRA5, GABRA6, GABRB1, GABRB2, GABRB3, GABRD, GABRE, GABRG1, GABRG2, GABRG3, GAD1, GAD2, GADD45B, GADD45G, GADD45GIP1, GAK, GAL3ST1, GAL3ST4, GALE, GALK1, GALK2, GALM, GALNS,
GALNT1, GALNT10, GALNT11, GALNT12, GALNT17, GALNT2, GALNT3, GALNT4, GALNT6, GALNT7, GALR2, GALR3, GALT, GAMT, GAN, GANAB, GANC, GAPDH, GAPVD1, GAR1, GAREM1, GARIN5A, GARNL3, GARRE1, GARS1,
GART, GAS1, GAS2, GAS2L1, GAS2L3, GAS6, GAS7, GASK1A, GATA2, GATA3, GATA5, GATA6, GATAD1, GATAD2A, GATAD2B, GATB, GATC, GATD1, GATM, GBA1, GBA2, GBF1, GCA, GCAT, GCC1,
GCC2, GCDH, GCFC2, GCH1, GCHFR, GCK, GCKR, GCLC, GCLM, GCM2, GCN1, GCSH, GDAP1, GDAP1L1, GDAP2, GDE1, GDF11, GDF15, GDF5, GDF7, GDF9, GDI1, GDI2, GDPD1, GDPD3,
GDPD5, GDPGP1, GEM, GEMIN2, GEMIN5, GEMIN6, GEMIN7, GEMIN8, GEN1, GET1, GET3, GET4, GFAP, GFER, GFI1, GFI1B, GFM1, GFM2, GFOD1, GFOD2, GFPT1, GFPT2, GFRA1, GFUS, GFY,
GGA1, GGA2, GGA3, GGACT, GGCT, GGCX, GGH, GGN, GGNBP2, GGPS1, GGT7, GHDC, GHITM, GHR, GHRH, GHRHR, GHSR, GID4, GID8, GIN1, GINM1, GINS1, GINS2, GINS3, GINS4,
GIPC1, GIPC2, GIPR, GIT1, GIT2, GJA1, GJB3, GJC1, GJD2, GJD3, GK, GKAP1, GLA, GLB1, GLB1L, GLB1L2, GLB1L3, GLCCI1, GLCE, GLDC, GLE1, GLG1, GLI1, GLI3, GLI4,
GLIPR2, GLIS1, GLIS2, GLIS3, GLMN, GLMP, GLO1, GLOD4, GLRA1, GLRA2, GLRA3, GLRX, GLRX2, GLRX3, GLRX5, GLS, GLS2, GLT8D1, GLT8D2, GLTP, GLTPD2, GLUD1, GLUL, GLYAT, GLYATL1,
GLYATL2, GLYCTK, GLYR1, GM2A, GMCL1, GMDS, GMEB1, GMEB2, GMFG, GMIP, GMNC, GMNN, GMPPA, GMPPB, GMPR, GMPR2, GMPS, GNA11, GNA12, GNA13, GNA14, GNAI1, GNAI2, GNAI3, GNAL,
GNAO1, GNAQ, GNAS, GNAT2, GNAZ, GNB1, GNB1L, GNB2, GNB4, GNB5, GNE, GNG10, GNG12, GNG13, GNG2, GNG3, GNG4, GNG5, GNG8, GNGT1, GNL1, GNL2, GNL3, GNMT, GNPAT,
GNPDA1, GNPTG, GNS, GOLGA1, GOLGA2, GOLGA3, GOLGA4, GOLGA5, GOLGA7, GOLGA7B, GOLGA8A, GOLGB1, GOLIM4, GOLM1, GOLM2, GOLPH3, GOLPH3L, GOLT1A, GOLT1B, GON4L, GON7, GOPC, GORAB, GORASP1, GORASP2,
GOSR1, GOSR2, GOT1, GOT2, GP1BB, GPAA1, GPALPP1, GPAM, GPANK1, GPAT3, GPAT4, GPATCH11, GPATCH2, GPATCH2L, GPATCH3, GPATCH4, GPATCH8, GPBP1, GPBP1L1, GPC1, GPC2, GPC5, GPC6, GPCPD1, GPD1,
GPHN, GPHRA, GPI, GPLD1, GPM6A, GPN1, GPN2, GPN3, GPR101, GPR107, GPR108, GPR12, GPR137, GPR137B, GPR137C, GPR139, GPR146, GPR148, GPR153, GPR155, GPR158, GPR160, GPR161, GPR162, GPR173,
GPR176, GPR180, GPR19, GPR21, GPR26, GPR3, GPR37, GPR50, GPR6, GPR61, GPR62, GPR63, GPR68, GPR78, GPRASP1, GPRASP2, GPRASP3, GPRC5A, GPRC5B, GPRC5C, GPRIN1, GPRIN2, GPS1, GPS2, GPSM2,
GPSM3, GPT, GPT2, GPX1, GPX4, GPX5, GPX6, GPX8, GRAMD1A, GRAMD1B, GRAMD1C, GRB10, GRB14, GRB2, GRB7, GREB1L, GREP1, GRHL1, GRHL2, GRHL3, GRHPR, GRIA1, GRIA2, GRIA3, GRIA4,
GRID2, GRIFIN, GRIK1, GRIK2, GRIK3, GRIK4, GRIN1, GRIN2B, GRIN2C, GRIN2D, GRIN3B, GRINA, GRIP1, GRK1, GRK2, GRK3, GRK4, GRK5, GRK6, GRM1, GRM2, GRM3, GRM4, GRM8, GRN,
GRPEL1, GRPEL2, GRSF1, GRWD1, GSDMD, GSE1, GSK3A, GSK3B, GSKIP, GSN, GSPT1, GSR, GSS, GSTA4, GSTCD, GSTK1, GSTM3, GSTM4, GSTO1, GSTO2, GSTP1, GSTZ1, GSX1, GTF2A1, GTF2A2,
GTF2B, GTF2E1, GTF2E2, GTF2F1, GTF2F2, GTF2H1, GTF2H2C, GTF2H3, GTF2H4, GTF2H5, GTF2I, GTF2IRD1, GTF3A, GTF3C1, GTF3C2, GTF3C3, GTF3C4, GTF3C5, GTF3C6, GTPBP10, GTPBP2, GTPBP3, GTPBP4, GTPBP6, GTPBP8,
GTSE1, GTSF1, GUCD1, GUCY1A2, GUCY2D, GUF1, GUK1, GULP1, GUSB, GVQW3, GXYLT2, GYG1, GYG2, GYPC, GYS1, GZF1, H1-0, H1-10, H1-2, H1-3, H1-4, H1-5, H2AC11, H2AC12, H2AC18,
H2AC20, H2AC21, H2AC25, H2AC4, H2AC6, H2AC7, H2AJ, H2AX, H2AZ1, H2AZ2, H2BC11, H2BC13, H2BC14, H2BC15, H2BC17, H2BC18, H2BC21, H2BC26, H2BC4, H2BC5, H2BC9, H3-3A, H3C1, H4C1, H6PD,
HABP4, HACD1, HACD2, HACD3, HACL1, HACL2, HADH, HADHA, HADHB, HAGH, HAGHL, HAL, HAMP, HAND1, HAPLN1, HAPLN2, HAPLN3, HAPLN4, HAPSTR1, HARBI1, HARS1, HARS2, HAS2, HAS3, HASPIN,
HAT1, HAUS2, HAUS3, HAUS4, HAUS5, HAUS6, HAUS8, HAVCR2, HAX1, HBD, HBEGF, HBM, HBP1, HBQ1, HBS1L, HCCS, HCFC1, HCFC1R1, HCFC2, HCK, HCN3, HCN4, HCRT, HCST, HDAC10,
HDAC11, HDAC2, HDAC3, HDAC4, HDAC5, HDAC6, HDAC7, HDAC8, HDAC9, HDDC2, HDDC3, HDGF, HDGFL2, HDHD2, HDHD3, HDHD5, HDLBP, HEATR1, HEATR3, HEATR4, HEATR5A, HEATR5B, HEATR6, HEBP1, HEBP2,
HECA, HECTD1, HECTD2, HECTD3, HECTD4, HELB, HELLS, HELQ, HELT, HELZ, HELZ2, HEMK1, HEMK2, HEPH, HERC1, HERC3, HERC4, HERC5, HERPUD1, HERPUD2, HES1, HES2, HES3, HES4, HES6,
HES7, HESX1, HEXA, HEXB, HEXD, HEXIM1, HEXIM2, HEY1, HEY2, HGH1, HGS, HGSNAT, HHAT, HHEX, HHIP, HIBADH, HIBCH, HID1, HIF1A, HIF1AN, HIF3A, HIGD1A, HIGD2A, HIGD2B, HIKESHI,
HILPDA, HINFP, HINT1, HINT2, HINT3, HIP1, HIP1R, HIPK1, HIPK2, HIPK3, HIRA, HIRIP3, HIVEP1, HIVEP3, HJURP, HJV, HK1, HK2, HLA-C, HLA-DMA, HLA-DOA, HLA-DPA1, HLA-DPB1, HLCS, HLF,
HLTF, HLX, HM13, HMBOX1, HMBS, HMCES, HMCN1, HMG20A, HMG20B, HMGA1, HMGA2, HMGB1, HMGB2, HMGB3, HMGCL, HMGCLL1, HMGCR, HMGCS1, HMGN1, HMGN2, HMGN4, HMGXB3, HMGXB4, HMMR, HMOX2,
HMX2, HMX3, HNF4G, HNRNPA0, HNRNPA1, HNRNPA2B1, HNRNPA3, HNRNPAB, HNRNPD, HNRNPDL, HNRNPF, HNRNPH1, HNRNPH2, HNRNPH3, HNRNPK, HNRNPL, HNRNPLL, HNRNPR, HNRNPU, HNRNPUL1, HNRNPUL2, HNRNPUL2-BSCL2, HOATZ, HOMER1, HOMER2,
HOMER3, HOMEZ, HOOK2, HOOK3, HOXA4, HOXA5, HOXB1, HOXB2, HOXB6, HOXC10, HOXC13, HOXC6, HOXC9, HP1BP3, HPCAL1, HPDL, HPGD, HPGDS, HPS1, HPS3, HPS4, HPS5, HPS6, HPSE, HPSE2,
HRAS, HRC, HRH2, HRH3, HROB, HS1BP3, HS2ST1, HS3ST1, HS3ST2, HS3ST3A1, HS3ST3B1, HS3ST4, HS3ST5, HS6ST3, HSBP1, HSCB, HSD11B1L, HSD11B2, HSD17B1, HSD17B10, HSD17B11, HSD17B12, HSD17B14, HSD17B3, HSD17B6,
HSD17B7, HSD17B8, HSD3B7, HSDL1, HSDL2, HSF1, HSF2BP, HSP90AA1, HSP90AB1, HSP90B1, HSPA12A, HSPA13, HSPA14, HSPA1A, HSPA1B, HSPA1L, HSPA2, HSPA4, HSPA4L, HSPA5, HSPA8, HSPA9, HSPB1, HSPB6, HSPB9,
HSPBAP1, HSPBP1, HSPD1, HSPE1, HSPE1-MOB4, HSPG2, HSPH1, HTATIP2, HTATSF1, HTD2, HTR1A, HTR1B, HTR3A, HTR5A, HTR7, HTRA2, HTT, HUNK, HUS1, HVCN1, HYAL1, HYAL2, HYAL3, HYAL4, HYCC1,
HYCC2, HYDIN, HYI, HYKK, HYOU1, HYPK, IAH1, IARS1, IARS2, IBA57, IBTK, ICA1, ICA1L, ICAM1, ICAM4, ICAM5, ICE1, ICE2, ICMT, ID1, ID2, IDE, IDH1, IDH2, IDH3A,
IDH3B, IDH3G, IDI1, IDO1, IDUA, IER2, IER3, IER3IP1, IER5, IER5L, IFFO2, IFI16, IFI27L1, IFI27L2, IFI30, IFI35, IFIH1, IFIT3, IFIT5, IFITM1, IFITM2, IFITM3, IFNAR1, IFNAR2, IFNGR1,
IFRD1, IFRD2, IFT122, IFT140, IFT172, IFT20, IFT22, IFT25, IFT27, IFT38, IFT43, IFT46, IFT52, IFT54, IFT56, IFT57, IFT70B, IFT74, IFT80, IFT81, IFT88, IFTAP, IGBP1, IGDCC3, IGDCC4,
IGF1, IGF1R, IGF2BP1, IGF2BP2, IGF2BP3, IGF2R, IGFBP2, IGFBP4, IGFBP6, IGFBP7, IGFL4, IGFLR1, IGFN1, IGHMBP2, IGLV1-36, IGLV11-55, IGLV4-69, IGLV6-57, IGSF1, IGSF11, IGSF21, IGSF3, IGSF8, IGSF9, IGSF9B,
IK, IKBIP, IKBKB, IKBKE, IKBKG, IKZF1, IKZF2, IKZF4, IKZF5, IL10RA, IL10RB, IL11, IL11RA, IL12RB2, IL15, IL15RA, IL17A, IL17D, IL17RA, IL17RB, IL17RC, IL17RD, IL17REL, IL19, IL1RAP,
IL1RAPL1, IL23A, IL2RA, IL34, IL4I1, IL4R, IL5, IL5RA, IL6R, IL6ST, IL7, IL7R, IL9R, ILDR1, ILDR2, ILF2, ILF3, ILK, ILKAP, ILRUN, IMMP1L, IMMP2L, IMMT, IMP3, IMP4,
IMPA1, IMPA2, IMPACT, IMPDH1, IMPDH2, IMPG1, INA, INAFM1, INAFM2, INCA1, INCENP, INF2, ING1, ING2, ING3, ING4, ING5, INHBA, INIP, INKA1, INKA2, INO80, INO80B, INO80B-WBP1, INO80C,
INO80D, INO80E, INPP1, INPP4A, INPP5A, INPP5B, INPP5D, INPP5F, INPP5K, INPPL1, INSC, INSIG1, INSIG2, INSM1, INSM2, INSRR, INSYN1, INSYN2A, INTS1, INTS10, INTS11, INTS12, INTS13, INTS14, INTS15,
INTS2, INTS3, INTS4, INTS5, INTS6, INTS6L, INTS7, INTS8, INTS9, INTU, INVS, IP6K1, IP6K2, IP6K3, IPCEF1, IPMK, IPO11, IPO13, IPO4, IPO5, IPO7, IPO8, IPPK, IQANK1, IQCB1,
IQCC, IQCE, IQCH, IQCK, IQCN, IQGAP1, IQGAP2, IQGAP3, IQSEC1, IQSEC2, IQUB, IRAK1, IRAK1BP1, IRAK4, IREB2, IRF1, IRF2, IRF2BP1, IRF2BP2, IRF2BPL, IRF3, IRF4, IRF6, IRF7, IRF9,
IRGQ, IRS1, IRS2, IRS4, IRX1, IRX2, IRX2-DT, IRX3, IRX4, IRX5, ISCA1, ISCA2, ISCU, ISG15, ISG20, ISG20L2, ISL1, ISL2, ISLR2, ISM1, ISOC1, ISOC2, IST1, ISY1, ISYNA1,
ITCH, ITFG1, ITFG2, ITGA1, ITGA10, ITGA2B, ITGA3, ITGA5, ITGA6, ITGA7, ITGA9, ITGAE, ITGAM, ITGAV, ITGB1, ITGB1BP1, ITGB3BP, ITGB4, ITGB5, ITGB6, ITGB7, ITGB8, ITIH5, ITK, ITM2A,
ITM2B, ITM2C, ITPA, ITPK1, ITPKA, ITPKC, ITPR1, ITPR2, ITPR3, ITPRID2, ITPRIP, ITPRIPL1, ITSN1, ITSN2, IVD, IVNS1ABP, IWS1, IZUMO1, IZUMO4, JADE1, JADE2, JAG1, JAG2, JAGN1, JAK1,
JAK2, JAK3, JAKMIP1, JAM2, JAM3, JARID2, JAZF1, JDP2, JKAMP, JMJD1C, JMJD4, JMJD6, JMJD7, JMJD8, JMY, JOSD1, JOSD2, JPH2, JPH3, JPT1, JPT2, JRKL, JSRP1, JTB, JUN,
JUNB, JUND, JUP, KALRN, KANK1, KANK2, KANK3, KANSL1, KANSL1L, KANSL2, KANSL3, KANTR, KARS1, KAT14, KAT2A, KAT2B, KAT5, KAT6A, KAT6B, KAT7, KAT8, KATNA1, KATNAL1, KATNAL2, KATNB1,
KATNBL1, KATNIP, KAZALD1, KAZN, KBTBD2, KBTBD3, KBTBD4, KBTBD6, KBTBD8, KCMF1, KCNA1, KCNAB1, KCNAB2, KCNAB3, KCNB1, KCNB2, KCNC1, KCNC2, KCNC3, KCNC4, KCND1, KCND2, KCND3, KCNF1, KCNG1,
KCNG3, KCNH1, KCNH2, KCNH3, KCNH4, KCNH5, KCNH6, KCNH7, KCNH8, KCNIP2, KCNIP4, KCNJ10, KCNJ2, KCNJ3, KCNJ5, KCNJ6, KCNK1, KCNK10, KCNK12, KCNK5, KCNK6, KCNMA1, KCNMB4, KCNN1, KCNN2,
KCNN3, KCNQ2, KCNQ4, KCNQ5, KCNS2, KCNS3, KCNT2, KCP, KCTD1, KCTD10, KCTD11, KCTD12, KCTD13, KCTD14, KCTD15, KCTD16, KCTD17, KCTD18, KCTD2, KCTD20, KCTD21, KCTD3, KCTD5, KCTD6, KCTD7,
KCTD8, KCTD9, KDELR1, KDELR3, KDF1, KDM1B, KDM2A, KDM2B, KDM3A, KDM3B, KDM4A, KDM4B, KDM4C, KDM4D, KDM5A, KDM5B, KDM5C, KDM6A, KDM6B, KDM7A, KDM8, KDR, KDSR, KEAP1, KHDC1,
KHDC4, KHDRBS1, KHDRBS2, KHDRBS3, KHNYN, KHSRP, KIAA0040, KIAA0232, KIAA0319, KIAA0319L, KIAA0408, KIAA0513, KIAA0586, KIAA0753, KIAA0825, KIAA0930, KIAA1143, KIAA1191, KIAA1328, KIAA1549, KIAA1586, KIAA1671, KIAA1958, KIAA2012, KIAA2013,
KICS2, KIDINS220, KIF11, KIF13A, KIF13B, KIF14, KIF15, KIF16B, KIF17, KIF18A, KIF18B, KIF1A, KIF1B, KIF20A, KIF20B, KIF21A, KIF21B, KIF22, KIF23, KIF26B, KIF27, KIF2A, KIF2C, KIF3A, KIF3B,
KIF3C, KIF4A, KIF5A, KIF5B, KIF6, KIF7, KIF9, KIFAP3, KIFBP, KIFC1, KIFC2, KIFC3, KIN, KIRREL1, KIRREL2, KIRREL3, KISS1R, KIT, KITLG, KIZ, KLC1, KLC2, KLC4, KLF1, KLF10,
KLF11, KLF13, KLF14, KLF15, KLF16, KLF2, KLF3, KLF4, KLF5, KLF6, KLF8, KLF9, KLHDC1, KLHDC10, KLHDC2, KLHDC3, KLHDC4, KLHDC7A, KLHDC8B, KLHDC9, KLHL12, KLHL13, KLHL17, KLHL18, KLHL2,
KLHL20, KLHL21, KLHL22, KLHL23, KLHL24, KLHL26, KLHL27, KLHL28, KLHL3, KLHL32, KLHL36, KLHL4, KLHL41, KLHL42, KLHL7, KLHL8, KLK10, KLK11, KLK13, KLK2, KLK4, KLK8, KLLN, KLRG1, KMO,
KMT2A, KMT2B, KMT2C, KMT2D, KMT2E, KMT5A, KMT5B, KMT5C, KNDC1, KNL1, KNOP1, KNSTRN, KNTC1, KPNA1, KPNA2, KPNA3, KPNA4, KPNA5, KPNA6, KPNB1, KPTN, KRABD2, KRABD3, KRABD4, KRABD5,
KRAS, KREMEN2, KRI1, KRIT1, KRR1, KRT15, KRT18, KRT19, KRT2, KRT8, KRT86, KRTAP10-1, KRTAP10-5, KRTAP22-2, KRTAP4-9, KRTCAP2, KSR1, KSR2, KTI12, KTN1, KXD1, KYAT1, KYAT3, L1TD1, L2HGDH,
L3HYPDH, L3MBTL1, L3MBTL2, L3MBTL4, LACTB, LACTB2, LAMA3, LAMA4, LAMA5, LAMB1, LAMB2, LAMC1, LAMC2, LAMP1, LAMP3, LAMTOR1, LAMTOR2, LAMTOR3, LAMTOR4, LAMTOR5, LANCL1, LANCL2, LAP3, LAPTM4A, LAPTM4B,
LARGE1, LARGE2, LARP1, LARP1B, LARP4, LARP4B, LARP6, LARP7, LARS1, LARS2, LAS1L, LASP1, LATS1, LAYN, LBH, LBHD1, LBR, LBX2, LCA5, LCA5L, LCE2A, LCK, LCLAT1, LCMT1, LCMT2,
LCN2, LCOR, LCORL, LCP1, LDAF1, LDAH, LDB1, LDB2, LDHA, LDHB, LDHD, LDLR, LDLRAD4, LDOC1, LEF1, LEKR1, LEMD1, LEMD2, LEMD3, LENG1, LENG8, LEO1, LEPR, LEPROT, LEPROTL1,
LETM1, LETM2, LETMD1, LFNG, LGALS1, LGALS3BP, LGALS8, LGALSL, LGI2, LGI3, LGI4, LGR4, LGR6, LGSN, LHB, LHFPL2, LHFPL4, LHFPL5, LHFPL6, LHPP, LHX1, LHX2, LHX4, LHX5, LHX6,
LHX9, LIAS, LIAT1, LIG1, LIG3, LIG4, LIMA1, LIMCH1, LIMD1, LIMD2, LIMK1, LIMK2, LIMS1, LIMS2, LIN28A, LIN37, LIN52, LIN54, LIN7A, LIN7B, LIN7C, LIN9, LINGO1, LINS1, LIPA,
LIPE, LIPG, LIPT1, LIPT2, LITAF, LIX1, LIX1L, LKAAEAR1, LLGL1, LLGL2, LLPH, LMAN1, LMAN1L, LMAN2, LMAN2L, LMBR1, LMBR1L, LMBRD1, LMBRD2, LMF1, LMF2, LMLN, LMNA, LMNB1, LMNB2,
LMNTD2, LMO2, LMO3, LMO4, LMO7, LMOD1, LMTK1, LMTK2, LMTK3, LMX1A, LNP1, LNPEP, LNPK, LNX1, LNX2, LOC102724159, LOC112694756, LOC400499, LOC402624, LOC441493, LOC645967, LOC730098, LONP1, LONP2, LONRF1,
LONRF3, LOX, LOXL2, LOXL3, LOXL4, LPAR2, LPAR3, LPCAT1, LPCAT3, LPCAT4, LPGAT1, LPIN1, LPIN2, LPP, LPXN, LRAT, LRBA, LRCH2, LRCH3, LRCH4, LRFN2, LRFN4, LRFN5, LRG1, LRGUK,
LRIG1, LRIG2, LRIG3, LRP1, LRP10, LRP11, LRP12, LRP1B, LRP2, LRP2BP, LRP3, LRP4, LRP5L, LRP6, LRP8, LRPAP1, LRPPRC, LRR1, LRRC1, LRRC10B, LRRC14, LRRC15, LRRC17, LRRC2, LRRC20,
LRRC23, LRRC24, LRRC25, LRRC27, LRRC28, LRRC32, LRRC37A3, LRRC37B, LRRC38, LRRC3B, LRRC40, LRRC41, LRRC42, LRRC43, LRRC45, LRRC46, LRRC47, LRRC49, LRRC4B, LRRC4C, LRRC52, LRRC55, LRRC56, LRRC57, LRRC58,
LRRC59, LRRC61, LRRC7, LRRC71, LRRC73, LRRC74B, LRRC75A, LRRC75B, LRRC8A, LRRC8B, LRRC8C, LRRC8D, LRRC8E, LRRC9, LRRCC1, LRRFIP2, LRRIQ1, LRRIQ3, LRRK2, LRRTM3, LRSAM1, LRTM2, LRTOMT, LRWD1, LSAMP,
LSG1, LSM1, LSM10, LSM11, LSM14A, LSM14B, LSM2, LSM3, LSM4, LSM5, LSM6, LSM7, LSM8, LSR, LSS, LTA4H, LTAP1, LTBP1, LTBP2, LTBP3, LTBP4, LTBR, LTK, LTN1, LTO1,
LTV1, LUC7L, LUC7L2, LUC7L3, LURAP1, LURAP1L, LUZP1, LUZP2, LVRN, LXN, LY6G5B, LY6G5C, LYAR, LYL1, LYN, LYNX1, LYPD3, LYPD5, LYPD6, LYPD6B, LYPLA2, LYPLAL1, LYRM1, LYRM2, LYRM4,
LYRM7, LYRM9, LYSET, LYSMD1, LYSMD2, LYSMD3, LYSMD4, LYST, LZIC, LZTFL1, LZTR1, LZTS1, LZTS2, LZTS3, M6PR, MAB21L2, MACC1, MACF1, MACIR, MACO1, MACROD1, MACROD2, MACROH2A1, MAD1L1, MAD2L1,
MAD2L1BP, MAD2L2, MADCAM1, MADD, MAEA, MAEL, MAF, MAF1, MAFA, MAFB, MAFF, MAFG, MAFK, MAGEA12, MAGED1, MAGED2, MAGEF1, MAGEH1, MAGEL2, MAGI1, MAGI2, MAGI3, MAGOH, MAGOHB, MAIP1,
MAK, MAK16, MAL2, MALL, MALT1, MAMDC2, MAMDC4, MAML1, MAML3, MAMSTR, MAN1A1, MAN1A2, MAN1B1, MAN1C1, MAN2A1, MAN2A2, MAN2B1, MAN2B2, MAN2C1, MANBA, MANBAL, MANEAL, MANF, MANSC1, MAOA,
MAP1A, MAP1B, MAP1LC3B, MAP1S, MAP2K1, MAP2K2, MAP2K5, MAP2K6, MAP2K7, MAP3K1, MAP3K10, MAP3K11, MAP3K12, MAP3K14, MAP3K2, MAP3K20, MAP3K21, MAP3K3, MAP3K4, MAP3K5, MAP3K6, MAP3K7, MAP3K8, MAP3K9, MAP4,
MAP4K1, MAP4K2, MAP4K3, MAP4K4, MAP4K5, MAP6D1, MAP7, MAP7D1, MAP7D3, MAP9, MAPDA, MAPK1, MAPK10, MAPK11, MAPK14, MAPK15, MAPK1IP1L, MAPK6, MAPK7, MAPK8, MAPK8IP2, MAPK8IP3, MAPK9, MAPKAP1, MAPKAPK2,
MAPKAPK3, MAPKAPK5, MAPKBP1, MAPRE2, MAPRE3, MARCHF2, MARCHF3, MARCHF4, MARCHF5, MARCHF6, MARCHF7, MARCHF8, MARCHF9, MARCKS, MARCKSL1, MARF1, MARK1, MARK2, MARK3, MARK4, MARS1, MARS2, MARVELD1, MASP1, MASP2,
MAST1, MAST2, MAST4, MASTL, MAT2A, MAT2B, MATCAP1, MATCAP2, MATK, MATN1, MATN4, MATR3, MAU2, MAVS, MAX, MAZ, MB21D2, MBD1, MBD3, MBD3L1, MBD4, MBD5, MBD6, MBIP, MBLAC1,
MBLAC2, MBNL1, MBNL2, MBNL3, MBOAT1, MBOAT2, MBOAT7, MBP, MBTD1, MBTPS1, MBTPS2, MC1R, MCAM, MCAT, MCC, MCCC1, MCCC2, MCEE, MCF2L, MCF2L2, MCFD2, MCIDAS, MCM10, MCM2, MCM3,
MCM3AP, MCM4, MCM5, MCM6, MCM7, MCM8, MCM9, MCMBP, MCMDC2, MCOLN1, MCOLN2, MCPH1, MCRIP1, MCRIP2, MCRS1, MCTP1, MCTS1, MCU, MCUB, MCUR1, MDC1, MDFI, MDFIC, MDGA1, MDGA2,
MDH1, MDH1B, MDH2, MDK, MDM2, MDM4, MDN1, MDP1, MDS2, ME1, ME2, ME3, MEA1, MEAF6, MEAK7, MECOM, MECP2, MECR, MED10, MED11, MED12, MED12L, MED13, MED14, MED15,
MED16, MED17, MED18, MED19, MED20, MED21, MED22, MED23, MED24, MED25, MED26, MED27, MED28, MED29, MED31, MED4, MED7, MED8, MED9, MEF2A, MEF2B, MEF2C, MEF2D, MEGF10, MEGF11,
MEGF6, MEGF8, MEGF9, MEI1, MEIG1, MEIOB, MEIS1, MEIS2, MEIS3, MELK, MELTF, MEMO1, MEN1, MEOX2, MEP1B, MEPCE, MESP2, MEST, METAP1, METAP1D, METAP2, METRNL, METTL1, METTL13, METTL14,
METTL15, METTL16, METTL17, METTL18, METTL21A, METTL23, METTL25, METTL25B, METTL26, METTL27, METTL2A, METTL2B, METTL3, METTL4, METTL5, METTL6, METTL8, METTL9, MEX3A, MEX3B, MEX3C, MEX3D, MFAP1, MFAP2, MFAP3,
MFAP3L, MFGE8, MFN1, MFN2, MFNG, MFSD1, MFSD11, MFSD12, MFSD6, MFSD6L, MFSD8, MGA, MGAT1, MGAT2, MGAT4A, MGAT4B, MGAT5, MGME1, MGRN1, MGST2, MGST3, MIA, MIA2, MIA3, MIB1,
MIB2, MICAL1, MICAL2, MICAL3, MICALL1, MICALL2, MICB, MICOS10, MICOS10-NBL1, MICOS13, MICU1, MICU2, MID1, MID1IP1, MID2, MIDEAS, MIDN, MIEF1, MIEF2, MIER1, MIF, MIF4GD, MIGA1, MIGA2, MIIP,
MILR1, MIMS1, MINAR1, MINDY1, MINDY2, MINDY3, MINDY4, MINK1, MINPP1, MIOS, MIP, MIPEP, MIR1915HG, MIS12, MIS18A, MIS18BP1, MISFA, MISO1, MISP3, MITD1, MITF, MIX23, MKI67, MKKS, MKLN1,
MKNK1, MKNK2, MKRN1, MKRN2, MKRN3, MKS1, MKX, MLANA, MLEC, MLF1, MLF2, MLH1, MLH3, MLKL, MLLT10, MLLT3, MLLT6, MLNR, MLPH, MLST8, MLX, MLXIP, MLXIPL, MLYCD, MMAA,
MMAB, MMACHC, MMADHC, MME, MMEL1, MMGT1, MMP10, MMP11, MMP13, MMP14, MMP15, MMP16, MMP2, MMP24OS, MMP25, MMRN2, MMS19, MMS22L, MMUT, MN1, MNAT1, MND1, MNMIP1, MNS1, MNT,
MNX1, MOAP1, MOB1A, MOB1B, MOB3A, MOB3C, MOB4, MOCOS, MOCS2, MOCS3, MOGS, MOK, MON1A, MON1B, MON2, MORC2, MORC3, MORF4L1, MORF4L2, MORN1, MORN2, MORN4, MORN5, MOSMO, MOSPD1,
MOSPD2, MOSPD3, MOV10, MOV10L1, MOXD1, MPC1, MPC2, MPDU1, MPG, MPHOSPH10, MPHOSPH6, MPHOSPH8, MPHOSPH9, MPI, MPIG6B, MPLKIP, MPND, MPP1, MPP2, MPP3, MPPED2, MPRIP, MPST, MPV17, MPV17L2,
MPZL1, MPZL2, MPZL3, MR1, MRAP2, MRAS, MRC2, MRE11, MREG, MRFAP1, MRFAP1L1, MRGBP, MRGPRF, MRI1, MRM1, MRM2, MRM3, MRNIP, MROH1, MROH6, MROH8, MRPL1, MRPL10, MRPL11, MRPL12,
MRPL13, MRPL14, MRPL15, MRPL16, MRPL17, MRPL18, MRPL19, MRPL2, MRPL20, MRPL21, MRPL22, MRPL24, MRPL27, MRPL28, MRPL3, MRPL30, MRPL32, MRPL33, MRPL34, MRPL35, MRPL36, MRPL37, MRPL39, MRPL4, MRPL40,
MRPL41, MRPL42, MRPL43, MRPL44, MRPL46, MRPL47, MRPL49, MRPL50, MRPL51, MRPL52, MRPL53, MRPL54, MRPL55, MRPL57, MRPL58, MRPL9, MRPS10, MRPS11, MRPS12, MRPS14, MRPS15, MRPS16, MRPS17, MRPS18A, MRPS18B,
MRPS18C, MRPS2, MRPS21, MRPS22, MRPS23, MRPS24, MRPS25, MRPS26, MRPS27, MRPS28, MRPS30, MRPS31, MRPS33, MRPS34, MRPS35, MRPS5, MRPS6, MRPS7, MRPS9, MRRF, MRS2, MRTFA, MRTO4, MSANTD1, MSANTD2,
MSANTD3, MSANTD4, MSC, MSH2, MSH3, MSH4, MSH5, MSH6, MSI1, MSL1, MSL2, MSL3, MSMO1, MSMP, MSN, MSRA, MSRB1, MSRB3, MST1, MST1R, MSTO1, MSX2, MT-CO1, MT-CYB, MT-ND4
